Organism: Saccharomyces cerevisiae S288C
Source: Alliance of Genome Resources disease annotations
Evidence codes: IEA electronic annotation

Associated genes (1):
- KAE1 (tRNA N6-adenosine threonylcarbamoyltransferase): implicated via orthology, IEA based on OSGEP (Hsa), Tcs3 (Dme)

Disease: Galloway-Mowat syndrome 3
A Galloway-Mowat syndrome that has material basis in homozygous or compound heterozygous mutation in the OSGEP gene on chromosome 14q11.
Identifier: DOID:0080245
Synonyms: GAMOS3; OSGEP-RELATED CONDITION
Parent terms: is a autosomal recessive disease; is a Galloway-Mowat syndrome
